polyphosphate metabolic process
Candida albicans SC5314, Gene Ontology annotations

The chemical reactions and pathways involving a polyphosphate, the anion or salt of polyphosphoric acid.

Identifier: GO:0006797
Synonyms: polyphosphate metabolism
Parent terms: is a phosphorus metabolic process; is a oxoacid metabolic process
Child terms with annotated genes: polyphosphate catabolic process (3); polyphosphate biosynthetic process (2)
Aspect: biological process
Evidence codes: IBA biological aspect of ancestor

Genes annotated directly (2):
- PHO87 (SPX domain-containing inorganic phosphate transporter): involved in, IBA
- PHO91 (Pho91p): involved in, IBA

Further genes annotated to more specific terms (5):
- PHM5 (endopolyphosphatase)
- PPX1
- CAALFM_C703500WA (putative serine/threonine-protein phosphatase)
- VTC3 (vacuolar transporter chaperone)
- VTC4 (Vtc4p)
